# regulation of ruffle assembly

Organism: Xenopus tropicalis
Source: Gene Ontology annotations
Aspect: biological process
Evidence codes: IBA biological aspect of ancestor

Any process that modulates the frequency, rate or extent of ruffle assembly.

Genes annotated directly (1):
- sh3yl1 (SH3 and SYLF domain containing 1): involved in, IBA

Further genes annotated to more specific terms (7):
- eps8l3 (EPS8-like 3)
- arhgap24 (Rho GTPase activating protein 24)
- eps8 (epidermal growth factor receptor pathway substrate 8)
- eps8l1 (EPS8 like 1)
- eps8l2 (EPS8-like 2)
- ndel1 (nudE neurodevelopment protein 1 like 1)
- def8 (differentially expressed in FDCP 8 homolog)

Identifier: GO:1900027
Synonyms: regulation of membrane ruffle formation; regulation of membrane ruffling
Parent terms: is a regulation of plasma membrane bounded cell projection assembly
Regulates: regulates ruffle assembly
Child terms with annotated genes: negative regulation of ruffle assembly (1); positive regulation of ruffle assembly (6)
